# forebrain neural plate

Organism: Danio rerio
Source: ZFIN single-gene phenotypes, by affected structure or process
Aspect: zebrafish anatomy

Anterior portion of anterior neural plate that gives rise to the forebrain neural keel.

Genes whose perturbation gives this phenotype (2):
- vrtn (vertebrae development associated): (decreased distribution) vrtn<sdu1> ZDB-PUB-170921-8; (decreased distribution) vrtn<sdu1/sdu1> ZDB-PUB-170921-8
- hsbp1b (heat shock factor binding protein 1b): (increased distribution) WT + MO1-hsbp1b ZDB-PUB-140303-9

Identifier: ZFA:0007018
Parent terms: is a anatomical entity; is a portion of tissue; part of anterior neural plate
